# Cristae formation

Organism: Homo sapiens
Source: miEAA, miRPathDB Reactome mature

microRNAs (4):
hsa-miR-4746-3p hsa-miR-324-5p hsa-miR-3146 hsa-miR-744-5p
